# N-acetylglucosaminyl-proteoglycan 4-beta-glucuronosyltransferase activity

Organism: Drosophila melanogaster
Source: Gene Ontology annotations
Aspect: molecular function
Evidence codes: IBA biological aspect of ancestor; IDA direct assay; IEA electronic annotation

Catalysis of the reaction: 3-O-{alpha-D-GlcNAc-[(1->4)-beta-D-GlcA-(1->4)-alpha-D-GlcNAc](n)-(1->4)-beta-D-GlcA-(1->3)-beta-D-Gal-(1->3)-beta-D-Gal-(1->4)-beta-D-Xyl}-L-seryl-[protein] + UDP-alpha-D-glucuronate = 3-O-{[(1->4)-beta-D-GlcA-(1->4)-alpha-D-GlcNAc](n+1)-(1->4)-beta-D-GlcA-(1->3)-beta-D-Gal-(1->3)-beta-D-Gal-(1->4)-beta-D-Xyl}-L-seryl-[protein] + H+ + UDP.

Genes annotated directly (2):
- sotv (sister of tout-velu): enables, IDA PMID:16303756; IEA; IBA
- ttv (tout-velu): enables, IDA PMID:16303756; IEA

Identifier: GO:0050509
Synonyms: N-acetylglucosaminyl-proteoglycan 4-b-glucuronosyltransferase activity
Parent terms: is a glucuronosyltransferase activity
